Organism: Homo sapiens
Source: Probes & Drugs

Targets (6):
- RAF1 (Raf-1 proto-oncogene, serine/threonine kinase): biochemical pActivity 4.4
- MAPT (microtubule associated protein tau): biochemical pActivity 4.85
- MAP2K1 (mitogen-activated protein kinase kinase 1): biochemical pActivity 4.4
- MAPK1 (mitogen-activated protein kinase 1): biochemical pActivity 5.6
- HTT (huntingtin): biochemical pActivity 5.0
- EGFR (epidermal growth factor receptor): biochemical pActivity 7.25

Compound: WAY-385351
